mitochondrial DNA depletion syndrome-21
Xenopus tropicalis, Alliance of Genome Resources disease annotations

A mitochondrial DNA depletion syndrome that is characterized by ptosis, ophthalmoparesis, and myopathic limb weakness, as well as variable hepatopathy and altered T-lymphocyte profiles and that has material basis in homozygous or compound heterozygous mutation in the GUK1 gene, which encodes guanylate kinase-1, on chromosome 1q42.

Identifier: DOID:0051029
Synonyms: MTDPS21
Parent terms: is a mitochondrial DNA depletion syndrome
Evidence codes: IEA electronic annotation

Associated genes (1):
- guk1 (guanylate kinase 1): implicated via orthology, IEA based on GUK1 (Hsa)
